optic artery
Danio rerio, ZFIN single-gene phenotypes, by affected structure or process

The artery that carries blood to the eye.  It branches from the primitive internal carotid artery and enters the eye ventrally through the optic fissure.

Identifier: ZFA:0005044
Synonyms: optic arteries
Parent terms: is a artery; is a ocular blood vessel
Aspect: zebrafish anatomy

Genes whose perturbation gives this phenotype (2):
- acvrl1 (activin A receptor like type 1): (increased amount) acvrl1<ft09e/ft09e> ZDB-PUB-150515-10
- vhl (von Hippel-Lindau tumor suppressor): (increased permeability) vhl<hu2081/+>; vhl<hu2117/+>; s843Tg ZDB-PUB-100330-19
